SRD5A2 (Homo sapiens): relations recorded in curated interaction databases

SRD5A2 interacts with CLPTM1 (BioGRID) [PMID 33961781]; CYSRT1 (IntAct/BioGRID) [PMID 32296183]; GNMT (IntAct/BioGRID) [PMID 32296183]; PKLR (BioGRID) [PMID 33961781]; PTX3 (BioGRID) [PMID 33961781].